Set: Up regulated gene from COVID-19 infected bronchoalveolar lavage from patients
Species: Homo sapiens
Database: Enrichr library COVID-19 Related Gene Sets 2021
Set type: gene sets from coronavirus studies: infection signatures, host interactors and screen hits
Resource: https://maayanlab.cloud/covid19/

Genes (127):
ABCB11, ABCC9, ACADSB, ACBD7, ACP6, ADAM20, ADH4, AIG1, AK3, AKIP1, ALDH6A1, AMN1, ANKRD18A, AP5Z1, APOBEC3A, ASTN2, ATP23, BRIP1, CADM2, CASR, CCDC92, CD82, CENPK, CES3, CFAP298,
CHP2, CHRM3, COX6B2, CRX, DAB1, DCUN1D2, DENND2A, DMC1, DTNB, DUX4, DYNAP, EPHA10, EPPIN, ERVW-1, ESR1, EXD1, FAM90A1, FBLIM1, FBLN1, FBXO27, FRK, GEMIN8, GSTO2, HAPLN4, HNRNPUL1,
HYAL1, IFNLR1, IGFL4, INTU, KCNJ15, KLRD1, KYNU, LACC1, LOC101929601, LOC105371063, LOC105374103, LOC105379417, LOC107987004, LOC107987372, LOC112268387, LOC112268395, LPAR6, LRRK1, MAB21L3, MCFD2, MRGPRX3, MTRNR2L3, MTRNR2L6, MYO6, MYORG,
NEGR1, NNT, NUDT8, NXN, NXNL2, OR11A1, OR1F1, ORC4, P2RY10, PCDH11Y, PCDHA4, PDE6A, PLEKHA5, PNPO, POU5F1, PPHLN1, QTMAN, RBM34, RDH16, RNLS, RPAP2, SAA2, SCD5, SCNM1, SHISA9,
SKA1, SLC38A1, SMYD3, SOD2, SRD5A1, STXBP5L, SYN3, TBCCD1, TBX18, TBXA2R, TEX35, TIGD1, TMEM212, TOR1AIP2, TPM1, TRAPPC3L, USP17L11, VSIG1, WDPCP, WTIP, ZKSCAN3, ZNF34, ZNF426, ZNF471, ZNF66,
ZNF665, ZNF875
